Organism: Drosophila melanogaster
Source: FlyBase gene groups

Members (3):
- CG9010 (uncharacterized protein)
- Gapdh1 (Glyceraldehyde 3 phosphate dehydrogenase 1)
- Gapdh2 (Glyceraldehyde 3 phosphate dehydrogenase 2)

Gene group: Peptidyl-cysteine s-nitrosylases (PCSN)
Identifier: FBgg0001126
Parent terms: subgroup of Nitrogenous group transferases (TFTN)
